Organism: Homo sapiens
Source: Enrichr library Rummagene signatures
Set type: gene sets mined from supplementary tables of open-access papers
Resource: https://rummagene.com/

Labelled down (259):
AAR2, ABHD10, ACACB, ACKR3, ADCY1, ADGRG1, ADIPOR2, ADNP, AHCY, AKTIP, ANAPC5, ANGEL1, AOPEP, APAF1, APIP, ARHGEF9, ARL1, ARMCX6, ATP5ME, ATPAF2, AVL9, BCAT2, BCKDK, BCL11B, BCL2,
BCS1L, BMERB1, BTG1, C2CD5, CACNA1D, CASP6, CCDC170, CDV3, CELSR2, CHPT1, CHTOP, CINP, CITED2, CKS2, CNOT9, COX6C, CPS1, CRBN, CSE1L, CSPG5, CSTF3, CXCL12, CYP2J2, DCPH1, DDAH1,
DDX27, DHX40, DLC1, DNAJB12, DNMT3B, DNPEP, EFHD1, EGR3, EIF2B4, EIF3C, EIF3CL, EIF3E, ELF5, ELOVL4, ENY2, ESR1, FAM216A, FAM234B, FAN1, FASTK, FBXO28, FBXW2, FGFR4, FLNB, GALC,
GALNT12, GAS2L1, GDAP1, GEMIN6, GNPTAB, GPC5, GPD1L, GREB1, GTF2E1, H2AZ2, HEBP1, HELZ, HEMK2, HSPB8, HTR2C, ID2, IFT122, IFT52, IFT57, IFT74, IGFBP5, IGSF3, INSIG2, INSR, INTS13,
ITGAE, ITPK1, ITPRID2, KBTBD4, KCNK15, KCNK5, KIF5C, KRT13, KRT24, LAGE3, LAMTOR2, LANCL2, LSM3, LTA4H, LTBP1, MAP3K8, MAP7, MCM2, MDC1, MEAF6, MECOM, MPDZ, MPPED2, MRFAP1, MRFAP1L1,
MRPS30, MRS2, MSMB, MTIF2, MTMR1, MYB, NAA11, NAP1L1, NCAM2, NDUFA8, NDUFV2, NEK4, NET1, NHERF1, NOL11, NOP16, NPR3, NR4A2, NR5A2, OSBPL9, OSER1, OSGEPL1, OSTF1, P2RX4, PAPOLA,
PBX1, PCMT1, PCMTD2, PCP4, PDCD4, PDGFC, PDS5A, PDZK1, PDZK1P1, PEX7, PGR, PI4KB, PIAS2, PIK3C3, PLCG1, PLCH1, POLD2, POLG2, PRDM4, PRDX3, PRICKLE4, PROS1, PRPF31, PSMD4, PSTPIP2,
RAB29, RAD21, RASGRP1, REEP1, REL, RET, RFC1, RIDA, RLN1, RLN2, RMND1, RPL13A, RPL15, RPL18, RPLP0, RPLP0P6, RPN2, RPS11, RPS21, RSBN1, RUNDC3B, RUVBL2, SARAF, SCAF8, SDC2,
SEMA3B, SGCG, SH3BP5, SIAH1, SLC15A2, SLC25A10, SLC25A12, SLC25A21, SLC35A3, SLC35E3, SMAD7, SMARCE1, SNX4, SPATA7, ST8SIA3, STAG1, STUB1, SUSD4, TAB2, TATDN2, TBC1D5, TCFL5, TDRD3, TFF1, TGIF2,
TIAM1, TMEM14A, TMEM183A, TMEM183BP, TMPRSS3, TOB1, TOP2B, TPD52L1, TRAF3IP2, TRIAP1, TRIM23, TST, TTC39A, TXNL4A, UBE3B, UBP1, UGT2B10, UGT2B11, UGT2B15, UGT2B17, UGT2B28, UGT2B4, UGT2B7, UNC13B, UQCC1,
UQCR10, UST, WNT2B, WRAP53, XPO7, ZFP64, ZNF239, ZNF512B, ZNF880

Set: PMC2216076-bcr1765-S2.xls-Genes Down-regulated By MAPK-UniGene Symbol
Study: PMC2216076
